# WP_GDNF_RET_SIGNALING_AXIS

Organism: Mus musculus
Source: MSigDB 2026.2.Mm, WikiPathways

GDNF RET signaling axis

Members (23):
- Ift25 (intraflagellar transport 25)
- Spry1 (sprouty RTK signaling antagonist 1)
- Agtr2 (angiotensin II receptor, type 2)
- Gfra1 (glial cell line derived neurotrophic factor family receptor alpha 1)
- Sox11 (SRY (sex determining region Y)-box 11)
- Pax2 (paired box 2)
- Foxc2 (forkhead box C2)
- Robo2 (roundabout guidance receptor 2)
- Grem1 (gremlin 1, DAN family BMP antagonist)
- Gdnf (glial cell line derived neurotrophic factor)
- Lhx1 (LIM homeobox protein 1)
- Eya1 (EYA transcriptional coactivator and phosphatase 1)
- Sox17 (SRY (sex determining region Y)-box 17)
- Fat4 (FAT atypical cadherin 4)
- Foxc1 (forkhead box C1)
- Gli3 (GLI-Kruppel family member GLI3)
- Sall1 (spalt like transcription factor 1)
- Ift27 (intraflagellar transport 27)
- Gata3 (GATA binding protein 3)
- Slit2 (slit guidance ligand 2)
- Ctnnb1 (catenin beta 1)
- Ret (ret proto-oncogene)
- Bmp4 (bone morphogenetic protein 4)

Exact source: WP4820
